GO term: regulation of presynaptic dense core granule exocytosis
Species: Homo sapiens
Database: Gene Ontology annotations
Description: Any process that modulates the frequency, rate or extent of presynaptic dense core granule exocytosis.
Identifier: GO:0099161
Synonyms: regulation of presynaptic dense core vesicle exocytosis
Parent terms: is a presynaptic modulation of chemical synaptic transmission; is a regulation of calcium ion-dependent exocytosis of neurotransmitter; is a regulation of dense core granule exocytosis
Regulates: regulates presynaptic dense core vesicle exocytosis
Aspect: biological process
Evidence codes: IEA electronic annotation

Genes annotated directly (1):
- RAB3A (RAB3A, member RAS oncogene family): involved in, IEA
